Organism: Rattus norvegicus
Source: Gene Ontology annotations
Aspect: cellular component
Evidence codes: IBA biological aspect of ancestor; IEA electronic annotation; ISO sequence orthology; ISS sequence or structural similarity

Genes annotated directly (16):
- AABR07063281.1: part of, IEA
- Ift172 (intraflagellar transport 172): part of, ISS; IBA; ISO
- Ift22 (intraflagellar transport 22): part of, ISS; IEA; ISO
- Ift25 (intraflagellar transport 25): part of, IEA; IBA; ISO
- Ift38 (intraflagellar transport 38): part of, ISS; IBA; ISO
- Ift46 (intraflagellar transport 46): part of, ISS; IBA; ISO
- Ift52 (intraflagellar transport 52): part of, IBA; ISO
- Ift54 (intraflagellar transport 54): part of, ISS; IBA; IEA; ISO
- Ift56 (intraflagellar transport 56): part of, ISS; IBA; IEA; ISO
- Ift57 (intraflagellar transport 57): part of, IBA; IEA; ISO
- Ift70a2 (intraflagellar transport 70A2): part of, IBA; IEA; ISO
- Ift70b (intraflagellar transport 70B): part of, IBA; IEA; ISO
- Ift74 (intraflagellar transport 74): part of, IEA; IBA; ISO
- Ift80 (intraflagellar transport 80): part of, ISS; IBA; IEA; ISO
- Ift81 (intraflagellar transport 81): part of, IEA; ISS; IBA; ISO
- Ubxn10 (UBX domain protein 10): part of, ISO

Genes annotated directly: part of, IEA; ISO (5):
- Ift20 (intraflagellar transport 20)
- Ift27 (intraflagellar transport 27)
- Ift70a1 (intraflagellar transport 70A1)
- Ift88 (intraflagellar transport 88)
- Rabl2 (RAB, member of RAS oncogene family like 2)

Shown not to apply (1):
- Trim59 (tripartite motif-containing 59): part of, IBA

GO term: intraciliary transport particle B
The larger subcomplex of the intraciliary transport particle; characterized complexes have molecular weights around 550 kDa.
Identifier: GO:0030992
Synonyms: intraflagellar transport complex B; intraflagellar transport particle B
Parent terms: is a protein-containing complex; part of intraciliary transport particle
